Organism: Candidozyma auris
Source: Gene Ontology annotations
Aspect: cellular component
Evidence codes: IEA electronic annotation

Genes annotated directly: located in, IEA (13):
B9J08_000480 B9J08_000946 B9J08_001348 B9J08_001868 B9J08_002322 B9J08_002467 B9J08_002497 B9J08_003387 B9J08_003424 B9J08_003856 B9J08_003878 B9J08_004705 B9J08_004970

GO term: mitotic spindle midzone
The area in the center of the anaphase spindle consisting of microtubules, microtubule bundling factors and kinesin motors where the spindle microtubules from opposite poles overlap in an antiparallel manner.
Identifier: GO:1990023
Parent terms: is a spindle midzone; part of mitotic spindle
